Organism: Homo sapiens
Source: Enrichr library Orphanet Augmented 2021
Set type: genes associated with a disease
Resource: http://www.orphadata.org/

Genes (101):
AGA, ALG2, ALG5, ANXA2, ANXA4, ANXA5, ARF4, ATP6AP2, ATP6V0E1, ATRAID, B4GALT1, BCAP31, C1GALT1C1, C5orf15, CD164, CD63, CLDN23, COLGALT1, CSTB, CTSB, CTSL, DDOST, DNASE2, DRAM1, EDEM2,
ELOVL1, EMC7, ERP44, EXT2, FUCA1, FUCA2, GBA1, GLB1, GLMP, GNS, GRN, GSTO1, HEXA, HEXB, HM13, IL13RA1, KDELR2, LAMP1, LAMP2, LAPTM4A, LMAN2, M6PR, MAGT1, MANF, MGAT2,
MYDGF, MYL12B, NAGA, NAGLU, NCEH1, NCSTN, NEU1, NPC2, ORMDL2, OS9, OSTC, P4HB, PDIA3, PDIA6, PIGT, PLOD3, PRDX4, PSAP, QSOX1, RAB1A, RAB5IF, RER1, RNPEP, RPN1, RPN2,
S100A10, S100A11, SCPEP1, SELENOF, SELENOS, SIL1, SLC17A5, SLC35B3, SLC61A1, SLC66A3, SLC71A2, SPG21, SQSTM1, STT3A, SURF4, SYPL1, TCTN3, TM9SF2, TMBIM6, TMED2, TMED9, TNFRSF1A, TOR1B, TRAM1, TXNDC12,
VAMP3

Gene list: Sandhoff disease, adult form ORPHA:309169
